Organism: Homo sapiens
Source: Enrichr library ARCHS4 Kinases Coexp
Set type: genes whose expression correlates most with the named gene across public RNA-seq samples
Resource: http://amp.pharm.mssm.edu/archs4

Genes (299):
RBM20, HNRNPA2B1, PAWR, DPY19L4, GOLGA4, XPO4, RYK, LRP6, MTND4P13, CTD-2124B8.2, EXOC5, KYAT3, SLC16A1, MARCHF7, ARL5A, FNDC3B, USO1, STRN, FAM162B, SC5D, ZIC3, TCAF1, ADGRA3, UBXN7, ZNF268,
UBE4B, URI1, EPM2A, CERS6, FAT1, CLOCK, SLC39A2, ACSL4, TSGA10, YAP1, PIK3C2A, CFAP95, ANOS1, SH3D19, WWC2, PDGFRA, RDX, FZD7, GLMN, OACYLP, DLGAP5, FRAS1, CANX, ACSL3, PANK3,
QRSL1P1, MAP3K7, ZNF770, GNA14, UBFD1, PCYOX1, RFX7, ICE1, ZW10, MIB1, GSK3B, NAA50, SLF2, COL6A5, SUN1, SMAD2, SMARCA5, TMEM135, IRS1, RHOBTB1, CAPRIN1, MTND4P6, ALG6, ATP2B1, UACA,
DSG2, SLC35F5, NDFIP2, LMAN1, FHIP1A, KIF1B, ARHGAP5, IDE, WNK3, RAB6A, ATMIN, EPB41L5, BLTP1, GOT1, MTCYBP21, EEF1A1P34, SH3BP5, SLC12A2, RASL12, RAP2A, NCKAP1, USP47, TAFA5, PDE12, EIF1AX,
BMPER, GJA1, CDYL, MED13, BMPR1A, KIF20B, FNBP1L, KDELR2, RBM4B, DLAT, RAI14, IPO7, VPS13A, EOGT, TNPO1, FAM184A, KPNA4, AC011841.1, USP34, SAV1, KANK1, SELENOI, LL0XNC01-240C2.1, DCP2, RANBP2,
TXNRD3, ARMCX2, KBTBD8, HMGA2, LAPTM4B, YES1, IPO5, SMARCA1, L3MBTL3, DNAAF9, ITGAV, ZNF146, ATRN, TMEM229A, PTP4A1P3, KTN1, PGAP1, DMD, ZNF138, G3BP1, TJP1, OGFOD1, ANKRD50, IBTK, ITGB1,
RGPD6, WDFY3, AGPS, TM9SF3, CCNC, BZW1, EHBP1, SEPTIN10, UBE3A, ADAM23, MTND4P16, AC013461.1, RAB6D, PKD2, RPS4XP5, DST, NPM1, SLC38A2, HECTD1, RAD54B, SAMD4A, CTD-2561J22.2, PRKCI, ZNF117, SPRED1,
WNT3, PRKAB2, TOP3BP1, TSPAN6, MSANTD2, TTC19, PLOD2, LGR4, IDH1, KRABD5, UGP2, ARFGEF1, RIMOC1, INPP5F, ATP13A3, SIX4, MAPK6, NFU1, KDM5B, XPO1, AC022153.1, TCEAL5, TBL1XR1, FANCM, NANP,
SRSF1, ROCK2, EPB41L4B, BRWD1, GTF2E1, MBTD1, KIF13A, FLVCR1, FEM1B, UBR5, LAMB1, TASOR, ADAMTS9, FERMT2, MAPK6P3, FILIP1L, BMPR2, GALNT1, SCAF8, NRIP1, NAALAD2, CAP2, RMP64, PPP2R5E, ECPAS,
MYO1B, USP13, ANAPC4, DOCK1, HSP90B1, PTPRK, BPNT2, FXR1, ZDHHC20, GDF3, KRR1, FBXO11, BBS9, ETAA1, ZMYM4, ONECUT1, TENM2, SKIC3, H3C6, CHML, ECT2, CLTC, PPP1CC, TEAD1, PPP1R2B,
NELL1, SLC16A13, SEC63, EXOC6B, NR1D2, SMAD5, RPL7AP65, ZNF660, POU2F1, NKX1-2, CTNND1, MAN2A1, CCDC6, PEG3, EML4, PABPC4L, UBE2K, ADGRL2, TM2D1, AC011043.2, DLG5, NUP35, MFAP3, RAD21, SEC23A,
KCTD3, ADGRG6, QSER1, PSME4, AC138517.6, USP53, NDUFAB1P1, CLCN5, FEZ2, CPLANE1, HAS2, ARMH3, SPTBN1, TNKS2, LAMC1, PTPRG, PLAA, ATPAF1, CEP162, LONRF1, CARNMT1, GALNT7, GTF2IP4, CAMSAP2

Gene set: MAP4K3 human kinase ARCHS4 coexpression
